atorvastatin
Homo sapiens, DSigDB

Evidence: text mining of abstracts

Genes named with it (141):
- MMP1 (matrix metallopeptidase 1): PMID 18722681, 19797126, 24904926, 20034937, 22298164
- AURKB (aurora kinase B): PMID 22125206, 23580084, 21764252, 22150681, 23363723, 23293300
- PON2 (paraoxonase 2): PMID 21731885, 24810608, 24644436, 24644436, 21684478, 24024670
- IL4 (interleukin 4): PMID 21421071, 24269182, 23244652, 19046782, 21764859
- ALB (albumin): PMID 22948416, 20540635, 24498272, 21796806, 20056802, 23232151
- PLAT (plasminogen activator, tissue type): PMID 20535981, 20441243, 20805103, 20805103, 21649590, 24071735
- MPO (myeloperoxidase): PMID 24353574, 23174584, 20349047, 21635264, 23742139, 21983658
- NELFCD (negative elongation factor complex member C/D): PMID 21889126, 23541702, 20016464, 22673299, 21428710
- ABCC2 (ATP binding cassette subfamily C member 2): PMID 23562342, 24909372, 22186618, 22186618, 21447733
- SLCO1A2 (solute carrier organic anion transporter family member 1A2): PMID 22541068, 23200775, 24671957, 21710988, 22982504, 20797388
- PHETA1 (PH domain containing endocytic trafficking adaptor 1): PMID 23307906, 23416384, 21206629, 22649479, 24959408, 23278698
- ICAM1 (intercellular adhesion molecule 1): PMID 22609871, 22609871, 20448126, 22245985, 23701370, 23792106
- CD40LG (CD40 ligand): PMID 21216561, 23742139, 20065610, 23991111, 21570531
- OPTN (optineurin): PMID 23070088, 21440948, 23400638, 24858788, 21216561, 24321183
- CDT1 (chromatin licensing and DNA replication factor 1): PMID 23407853, 23206451, 24502637, 20040338, 23822632, 23822632
- IFNA1 (interferon alpha 1): PMID 22459680, 22537858, 21453520, 21047146, 23991111, 24932497
- SELE (selectin E): PMID 22448235, 21780656, 22245985, 20613550, 22134386, 23278698
- GJA1 (gap junction protein alpha 1): PMID 19774449, 21224503, 21224503, 24071735, 24071735
- VEGFA (vascular endothelial growth factor A): PMID 23541263, 24507756, 24507756, 24507756, 20113969, 23646851
- APOB (apolipoprotein B): PMID 23734746, 22474066, 23174369, 24548977, 23247049, 21752880
- BCL2 (BCL2 apoptosis regulator): PMID 20351565, 24445019, 20951229, 21983658, 24982340, 23936432
- ACE (angiotensin I converting enzyme): PMID 20617366, 20810109, 20384566, 22942337, 20545993, 23253702
- CBL (Cbl proto-oncogene): PMID 24456734, 23497035, 24944524, 24725433, 23701370, 24968852
- TLR4 (toll like receptor 4): PMID 23711713, 23103560, 20714791, 20714791, 24488914, 24488914
- RAC1 (Rac family small GTPase 1): PMID 20040888, 23411415, 22153388, 22995723, 23608189, 21844076
- CETP (cholesteryl ester transfer protein): PMID 21673838, 20738227, 24786356, 20097702, 22089718, 24452615
- CYGB (cytoglobin): PMID 21950641, 22419147, 21832990, 21913896, 22775412, 23822632
- KRT5 (keratin 5): PMID 20938914, 24959461, 21671703, 22280202, 20121565, 23940522
- MMEL1 (membrane metalloendopeptidase like 1): PMID 20356459, 20646412, 21467120, 19703819, 21357632, 20721515
- F3 (coagulation factor III, tissue factor): PMID 20553382, 23285760, 22001104, 21726861, 21614411, 21052830
- DECR1 (2,4-dienoyl-CoA reductase 1): PMID 20832062, 23822632, 21258964, 22153388, 23404941, 19965781
- GINS1 (GINS complex subunit 1): PMID 24456734, 23497035, 25010553, 23449803, 23959724
- ABCG1 (ATP binding cassette subfamily G member 1): PMID 21417795, 23846804, 22265126, 24007717, 20860464
- CHUK (component of inhibitor of nuclear factor kappa B kinase complex): PMID 21151908, 21585385, 23278698, 19800637, 19800637
- AGT (angiotensinogen): PMID 21079818, 21697733, 25101263, 23909923, 21152444, 23860036
- INS (insulin): PMID 24299019, 25013913, 24565076, 20406203, 19651449, 23541702
- HSD11B1 (hydroxysteroid 11-beta dehydrogenase 1): PMID 20383571, 20369795, 24578828, 22169113, 20396353, 23050131
- CXXC1 (CXXC finger protein 1): PMID 20004120, 21404893, 20396353, 24452713, 23121773, 22982504
- FOXP3 (forkhead box P3): PMID 21297491, 24565076, 23541702, 20016464, 24498870
- CASP3 (caspase 3): PMID 22944165, 23448291, 21357937, 23295770, 21558089, 24445019
- IL2 (interleukin 2): PMID 23809138, 19046782, 22537858, 21453520, 21453520
- KAT5 (lysine acetyltransferase 5): PMID 23088645, 21963407, 24644436, 24644436, 21684478, 22197001
- PPARA (peroxisome proliferator activated receptor alpha): PMID 23631744, 24386831, 24386831, 21757465, 21751494, 20694523
- DDR2 (discoidin domain receptor tyrosine kinase 2): PMID 20439062, 21045210, 21671703, 24593787, 23554239, 24602259
- EPHB2 (EPH receptor B2): PMID 21368320, 22673299, 24622432, 23147173, 21317307, 21956776
- BEST1 (bestrophin 1): PMID 20384566, 21812330, 23784551, 22936187, 20524934
- CYBB (cytochrome b-245 beta chain): PMID 23770972, 20040888, 23700792, 23700792, 22995723, 22428589
- SERPINB2 (serpin family B member 2): PMID 19307033, 19307033, 21237502, 22180354, 22698430, 21216561
- GYPE (glycophorin E (MNS blood group)): PMID 21548957, 22555810, 22555810, 19794410, 19794410, 19794410
- VCAM1 (vascular cell adhesion molecule 1): PMID 22076019, 23554922, 23554922, 22007259, 21780656, 20448126
- IGFBP1 (insulin like growth factor binding protein 1): PMID 19944411, 22306245, 23715723, 23333902, 24323833
- LDHA (lactate dehydrogenase A): PMID 22775412, 20532641, 21779323, 21779323, 21545622, 21671014
- NSG1 (neuronal vesicle trafficking associated 1): PMID 20876807, 22890553, 23936432, 23633920, 23336931, 22287227
- PCNA (proliferating cell nuclear antigen): PMID 22766564, 20338109, 21094864, 22150681, 19748258, 20633948
- KDR (kinase insert domain receptor): PMID 20395233, 20211468, 22214900, 21094864, 24346155, 21072182
- TNNT1 (troponin T1, slow skeletal type): PMID 22980306, 22575316, 22712873, 21185503, 20846991, 22576673
- SOD1 (superoxide dismutase 1): PMID 22458746, 20696189, 23497035, 24959408, 23428346
- ACKR5 (atypical chemokine receptor 5): PMID 21924076, 21924076, 20410153, 21419111, 21419111, 23748430
- APOE (apolipoprotein E): PMID 22094353, 23337345, 22368281, 20339536, 22134386, 24373179
- SLCO2B1 (solute carrier organic anion transporter family member 2B1): PMID 22541068, 24799396, 24671957, 23121773, 23293300, 21710988
- PCSK9 (proprotein convertase subtilisin/kexin type 9): PMID 24848798, 23113833, 21539517, 20525997, 20525997, 22435370
- APP (amyloid beta precursor protein): PMID 21748161, 21112317, 20847439, 20226696, 22795384, 23269484
- ENG (endoglin): PMID 21440631, 24392114, 20156938, 22058159, 22104174
- SREBF2 (sterol regulatory element binding transcription factor 2): PMID 24768901, 24615250, 21123766, 20951395, 24369464, 23449803
- PPARG (peroxisome proliferator activated receptor gamma): PMID 22884646, 21775390, 24708217, 21283543, 20226151, 20226151
- IFNG (interferon gamma): PMID 19774449, 24554037, 20226696, 20960084, 19046782, 20696778
- BBS9 (Bardet-Biedl syndrome 9): PMID 22649929, 21324753, 21140656, 22865836, 25051627, 24250220
- IRF6 (interferon regulatory factor 6): PMID 21584495, 19944411, 21787343, 23747588, 21317307, 20158569
- IL10 (interleukin 10): PMID 23090788, 24166529, 24063549, 22947909, 24434439, 20178563
- CCL3 (C-C motif chemokine ligand 3): PMID 20410153, 23634877, 22356114, 23615158, 23615158
- LEP (leptin): PMID 21276424, 21643812, 21564441, 22943927, 21889144, 22223218
- DSC2 (desmocollin 2): PMID 22396916, 24634850, 22283646, 23039933, 24995297, 21879394
- ASRGL1 (asparaginase and isoaspartyl peptidase 1): PMID 23202923, 21181333, 21812330, 21901984, 23528173
- WDTC1 (WD and tetratricopeptide repeats 1): PMID 24049520, 21359066, 20721515, 20735423, 21654053, 22507978
- TACR2 (tachykinin receptor 2): PMID 24312447, 20448126, 23634877, 23170833, 24582769, 24582769
- RETN (resistin): PMID 22943927, 21889144, 22223218, 21041278, 20507274
- NLRP2 (NLR family pyrin domain containing 2): PMID 21907794, 23264948, 24498272, 24460631, 23909923, 21145258
- SLC25A20 (solute carrier family 25 member 20): PMID 23870639, 24296319, 24591737, 21283543, 21913896, 21486281
- ROCK1 (Rho associated coiled-coil containing protein kinase 1): PMID 21311140, 22886209, 22289549, 24445019, 24445019, 24177008
- DIANPH: PMID 20356459, 21796806, 24452713, 24576414, 24576414, 20712135
- P2RY2 (purinergic receptor P2Y2): PMID 21392639, 21392639, 22721490, 22721490, 24451147, 24451147
- CYP2B6 (cytochrome P450 family 2 subfamily B member 6): PMID 23102978, 20642444, 24430948, 24748562, 24748562, 23681436
- PITX1 (paired like homeodomain 1): PMID 24578830, 21237502, 22972399, 20519862, 20159906, 21875880
- IL27 (interleukin 27): PMID 24565076, 24063549, 24159421, 22673299, 24498870, 21784372
- IL18 (interleukin 18): PMID 21387693, 23944632, 23388885, 23388885, 24464597
- GLI2 (GLI family zinc finger 2): PMID 23103560, 19733353, 21899916, 20682172, 24968852, 23944632
- MMP2 (matrix metallopeptidase 2): PMID 22402418, 22402418, 22362817, 23908632, 20889295, 22503825
- SLC7A1 (solute carrier family 7 member 1): PMID 21061073, 23748894, 22153388, 20532641, 24866225, 23406743
- PLA2G15 (phospholipase A2 group XV): PMID 20354760, 24524601, 20684825, 23289728, 22446996, 22152281
- TAOK1 (TAO kinase 1): PMID 23711713, 21924076, 21585385, 21481872, 23278698
- VWF (von Willebrand factor): PMID 21057385, 20159906, 22458746, 23791132, 22102205
- HMOX1 (heme oxygenase 1): PMID 21447045, 21447045, 24263322, 21767440, 24071735, 20696778
- IL1R1 (interleukin 1 receptor type 1): PMID 22448235, 21784372, 23809138, 23991111, 23991111
- IGLL1 (immunoglobulin lambda like polypeptide 1): PMID 22362846, 22174166, 23408148, 25097572, 22941786, 21709429
- F9 (coagulation factor IX): PMID 22470429, 22435370, 20441243, 21784372, 21614411, 21052830
- TRAPPC9 (trafficking protein particle complex subunit 9): PMID 23090788, 22125206, 20082560, 20146558, 24968852, 21448567
- MTR (5-methyltetrahydrofolate-homocysteine methyltransferase): PMID 22161428, 22569835, 20150398, 22899744, 20626428, 24063549
- LPL (lipoprotein lipase): PMID 20226151, 22810051, 22810051, 20653359, 24564634, 22520230
- CST3 (cystatin C): PMID 21543653, 20962623, 22854323, 23147173, 21166851, 22882924
- CYP2C8 (cytochrome P450 family 2 subfamily C member 8): PMID 21950641, 21105476, 21332946, 21332946, 23428009, 20040338
- HMGCR (3-hydroxy-3-methylglutaryl-CoA reductase): PMID 24250526, 21427285, 22132374, 20876807, 21123766, 24128347
- CYP7A1 (cytochrome P450 family 7 subfamily A member 1): PMID 22882727, 21128988, 22649479, 22649479, 23614904
- ABCG8 (ATP binding cassette subfamily G member 8): PMID 20592455, 22882727, 21128988, 21123766, 21123766, 24657386
- GP6 (glycoprotein VI platelet): PMID 24725433, 24725433, 22409214, 24233489, 23247049, 20134099
- NFKB1 (nuclear factor kappa B subunit 1): PMID 20472098, 20100543, 21977809, 20074254, 19046782
- APOA1 (apolipoprotein A1): PMID 21458815, 21193151, 24007717, 21943003, 23728830, 23449803
- PGP (phosphoglycolate phosphatase): PMID 23092297, 22510595, 22890553, 20832877, 22336458, 22014341
- ISYNA1 (inositol-3-phosphate synthase 1): PMID 22443680, 24463049, 22405864, 21807618, 23091284, 23091284
- PNPLA3 (patatin like domain 3, 1-acylglycerol-3-phosphate O-acyltransferase): PMID 22104455, 21771973, 20684825, 19651449, 20832062, 20298928
- HLP (hyperkeratosis lenticularis perstans): PMID 21548957, 23773422, 24214373, 23631744, 22789711, 22240222
- KIF6 (kinesin family member 6): PMID 21871624, 22135385, 20854963, 23585310, 23585310, 20886236
- RHO (rhodopsin): PMID 21989109, 22375926, 23253439, 24904926, 20957344
- TNF (tumor necrosis factor): PMID 20823594, 20823594, 21077782, 20459404, 20034685, 23566246
- IL1B (interleukin 1 beta): PMID 20823594, 21077782, 23872719, 19623662, 19800637
- PLA2G7 (phospholipase A2 group VII): PMID 22211481, 19808950, 21440948, 22108152, 24742015, 24742015
- BTF3P11 (basic transcription factor 3 pseudogene 11): PMID 20004120, 21404893, 22222370, 23154180, 23154180, 23154180
- SLC17A5 (solute carrier family 17 member 5): PMID 23202923, 23970917, 21834489, 24726586, 21920996, 23528173
- PPIG (peptidylprolyl isomerase G): PMID 22468114, 23822632, 21182938, 24215190, 21342078, 24140730
- POLD4 (DNA polymerase delta 4, accessory subunit): PMID 20818494, 24452713, 21317307, 21585385, 22901757, 19201044
- SLC25A16 (solute carrier family 25 member 16): PMID 22734433, 21039544, 24899527, 19808950, 20088679, 24848171
- CCL4L2 (C-C motif chemokine ligand 4 like 2): PMID 23792106, 24423094, 23170936, 20696778, 22845341, 22432744
- PLXNA3 (plexin A3): PMID 20678686, 24903511, 22167570, 20417447, 19811885, 24748562
- IGLL2P (immunoglobulin lambda like polypeptide 2, pseudogene): PMID 25072244, 21566054, 21173520, 22836071, 23263738
- HBB (hemoglobin subunit beta): PMID 20147603, 21428215, 20298928, 21350303, 21804130, 24843669
- MAPK3 (mitogen-activated protein kinase 3): PMID 23429584, 24622432, 23363723, 21317307, 24647860, 21989109
- FTH1 (ferritin heavy chain 1): PMID 24848798, 24529145, 24502637, 20226151, 23083772, 22362817
- MMP9 (matrix metallopeptidase 9): PMID 24386831, 20113969, 24397933, 24397933, 23819214, 20646412
- CD34 (CD34 molecule): PMID 20448126, 22076751, 24773377, 24346155, 21072182
- ATP8A2 (ATPase phospholipid transporting 8A2): PMID 21995900, 23448291, 20195400, 21624221, 23076661, 24783072
- EDN1 (endothelin 1): PMID 22328877, 22328877, 21357632, 21357632, 24726586, 24726586
- NFKB2 (nuclear factor kappa B subunit 2): PMID 20714791, 20074254, 21122807, 23567805, 20134099, 20023693
- IL6 (interleukin 6): PMID 20921085, 20823594, 22703874, 22703874, 24793311, 20863215
- CD4 (CD4 molecule): PMID 21297491, 25013913, 21508802, 23892238, 24434439, 21953346
- NAMPT (nicotinamide phosphoribosyltransferase): PMID 21640762, 23033969, 21748474, 21889144, 20507274
- CDH5 (cadherin 5): PMID 21045210, 22659162, 22659162, 23555637, 24477236
- NFKBIL1 (NFKB inhibitor like 1): PMID 22541068, 22541068, 22789711, 21243006, 24263182, 20946088
- IL5 (interleukin 5): PMID 22947909, 21421071, 24269182, 23244652, 21428710
- CYREN (cell cycle regulator of NHEJ): PMID 22459680, 22161428, 24269089, 21154395, 23582588, 23628439
- GPX1 (glutathione peroxidase 1): PMID 20224310, 23285760, 22153388, 24866225, 19786892, 23092657
- ABCA1 (ATP binding cassette subfamily A member 1): PMID 21417795, 21357937, 23092297, 23846804, 22584245, 24622432
- CXCL12 (C-X-C motif chemokine ligand 12): PMID 24312447, 23240923, 23240923, 23170833, 19834333, 24582769
